GO term: exopolyphosphatase activity
Species: Aspergillus nidulans FGSC A4
Database: Gene Ontology annotations
Description: Catalysis of the reaction: polyphosphate(n) + H2O = polyphosphate(n-1) + phosphate.
Identifier: GO:0004309
Parent terms: is a pyrophosphatase activity
Aspect: molecular function
Evidence codes: IBA biological aspect of ancestor

Genes annotated directly (2):
- ANIA_01148 (endopolyphosphatase): enables, IBA
- ANIA_03779 (putative exopolyphosphatase): enables, IBA
